# BFTC909

Organism: Homo sapiens
Source: Harmonizome dataset DepMap CRISPR Gene Dependency
Set type: cell line
Association: gene-cell line associations by sensitivity of cell line to gene knockdown
Measurement: relative cell proliferation

Renal Cell Carcinoma cell line (Cancer Dependency Map)

Genes (586):
TFEB, KCNK17, PRICKLE4, TREM2, FOXP4, NCR2, VWA1, MLANA, ASAP1, TRIP11, KCNK16, REEP6, KLHL26, FRS3, RAB3GAP1, PKP4, DOCK8, RIMS1, FOXE1, SLC35E2B, SLC13A1, COL6A3, SPMIP5, GIT2, GDI2,
WFIKKN1, RLN2, TMEM278, ZNF621, STXBP5L, IGF2R, NIPAL4, ZNF705G, SNAP47, OR2F2, SHROOM2, RAB3GAP2, TREML1, UNC5CL, BLOC1S1, ERMP1, TBC1D20, TMEM52, CHKB, UCP2, DYRK3, CERS1, LMBR1, GCG, DNAJC24,
PTPRJ, TMEM54, TBC1D32, PCDHA11, MISP, UBE2F, CYB561D2, SLC10A7, OR5B17, KCTD20, SLC39A4, CD302, ARHGAP1, PGAP4, PIGQ, ALG9, C1orf185, SLC2A14, PCDHA6, TMEM240, ST7, ZNF517, FAM114A2, STK31, TNFRSF11A,
ATAD3C, ASB2, GDPD4, ARRB1, SMIM13, QKI, VMAC, THSD4, KCTD21, DSTYK, NCOR2, TMEM202, ENTPD4, INPP5A, WDR44, HAL, BPI, WRAP53, TRIP10, CCNL2, SEC23IP, HEATR6, C10orf90, DOP1B, DNAJC3,
PRSS8, ACSF2, TCERG1L, PCGF5, KCNA7, IL2RB, CSNK1G2, OSCAR, VASN, SLC23A2, WFDC6, ALG3, MROH1, OR52I1, RANBP6, TSPAN12, CLMP, PLPP2, RAB18, SUSD5, TUBA4A, FASTK, FAM219B, ZNG1A, NFE2L2,
RAPGEF3, H1-10, MAPK13, LYZL6, MIB2, DFFA, WDR89, FAM228A, HEXA, PRKCSH, FBXO45, IGFBP6, CATSPER1, PAX8, DVL2, NME1, OAS2, SLA, TNNI1, SLC35D4, GABARAP, ZNF280B, MIP, LARP1, FNDC10,
PDE4C, BZW2, EDA, ATOH8, CLCNKA, MAGED2, SAMD14, SYNGAP1, SLC9A5, SVOPL, TPD52L3, MYL6, ANO5, CORO7, DEFB119, FKBP11, GADD45B, CIRBP, CUL4A, RANBP9, DPM1, ASB1, TMEM161A, DMRT2, TYMP,
FLG, RELB, ARL8B, IL18R1, PTPN12, HES4, HSPB3, MMP23B, CYP11B2, HTR4, ZEB1, ASIC2, ZNF700, TMA7, KRTAP1-1, SEMG2, UBAP2, GABRG3, GANAB, CALHM3, SFXN3, ERI2, ARAP1, ALG5, FAM53C,
HEG1, DALRD3, DRC3, TATDN1, BRD3, TPCN1, ANKRD65, APOL3, ZDHHC3, CADPS2, ATP6V0E1, CRLF1, DNAAF8, CLIP1, VAMP4, NREP, ATP8B4, KRT40, DNM1, IGIP, PSKH1, SAMD11, GRK3, BCL2A1, TFR2,
ARG1, CCDC85B, MINPP1, PDZD4, HROB, TSNAX, GPR101, CELSR1, OR2J3, MARK3, CLSTN3, OR6B2, LSM14B, TRIM49D1, CCRL2, PAK2, CD28, SSTR3, DPH5, RETREG1, KIFC2, GBX2, ST8SIA1, SH3GLB1, GATM,
CNOT6, ELFN2, WDFY3, EGLN1, SMPX, RAET1L, NPM3, SPPL2A, RNPEP, H4C8, WNT9B, FOXA3, PRUNE2, OR2A2, RCAN3, ABHD3, ARHGEF17, NAPSA, TOMM6, FHIP1A, SULT1C4, YIPF1, VSNL1, EPDR1, FLCN,
EXOC6B, CAMSAP3, UBTD1, PGAM4, ERLIN2, KPNA6, HAGH, PGLYRP4, VIT, EPB41L5, NPHP1, NR0B2, PRKAR1A, SYCE2, FGFBP3, S1PR1, WNT6, CCND3, OBI1, GPR143, SLC25A27, INPP5K, CSRNP3, C22orf42, FAM174C,
HDAC9, TPGS1, DERL2, RAD23A, TRAPPC13, MYOF, NANOS2, NXPE3, MTFR2, GHR, CARD10, GLT8D1, LHX1, SOFU1, OR9I1, FICD, FKBP7, RETSAT, CSNK1G1, PRRX2, ZIC1, ASB9, BBS12, CHST12, ABCB4,
IMMP1L, RADX, UBXN2A, OR2G3, WNT1, SESTD1, PHLPP2, TTC3, INSYN2A, LUC7L2, OR4K5, OTOP3, OXSM, UBE2G2, TSPAN15, ATP8B3, TREX1, MBL2, EEF1AKMT2, CUZD1, QTRT1, CLEC12B, DPH2, TMEM182, MCPH1,
ENO2, NT5DC3, ZNF474, CLXN, RHBDL1, SPINK2, DOK7, CDIP1, TGM4, RNF19B, INO80C, PKD2L1, PRAMEF11, SELENOT, DGKB, ADD2, NUCKS1, TACC1, CCDC6, C8B, SLC22A5, PGC, GATA5, STK35, PLVAP,
TLR1, PPP4R3A, CLEC7A, APOL2, F9, ARHGAP30, LIN9, GFOD2, FRK, FOXK1, ATP6V1G3, SLC35B2, FASN, PLEKHG6, VSTM2B, RMI2, C1orf52, GRIP1, UCK1, C9orf85, SEPTIN12, IFRD2, PSG3, OR6C74, VLDLR,
NIPSNAP3B, ART1, H4C2, TRAPPC14, NABP1, CGB7, CIZ1, DRD3, ABHD17B, RAD51AP2, FAM170A, MAP1B, P4HTM, CLEC3B, SPOCK2, IL5, VMA21, UMOD, RNF152, LYPD4, TULP4, SLC35H1, G3BP1, GEN1, DEAF1,
TRAPPC12, C1QTNF12, LAMP5, CNIH4, RELT, MNS1, NRG2, HIF1AN, JUN, PSTPIP2, MTARC2, PHC1, SPTLC3, CARMIL2, SPINK9, CBLL2, ASAH2, BLTP2, RMND5A, TECR, PPM1M, AKR1D1, GLMN, NRXN1, PTRHD1,
CBLB, BAIAP2L1, GFRA2, TIAL1, HMGXB4, MPDU1, RC3H2, STYXL1, UBALD2, TRAPPC2L, RSAD1, OPTC, MYH15, RASSF1, MACC1, MTA2, TWF2, CD200R1, CPB1, CDHR4, FRMD1, QPCTL, ATG3, C3orf38, IQCN,
RAPGEF6, EFCAB11, GLTPD2, MTMR9, ACACA, IL22, C11orf68, LAYN, UCHL5, GPA33, CXCR4, LOX, MARCHF6, PGAP6, ITGAE, ZNF565, BRD1, NRM, TBC1D23, AGBL2, MSH2, OARD1, HS1BP3, TCAP, RGL2,
RBM44, CHTF18, ZNF575, FGFR1, OR51L1, WDFY2, AKAP8L, PIGC, OR2J2, PGLS, HECTD1, SMCO3, SYAP1, SLC6A9, PAPOLA, AGRN, XAGE3, MYO16, DPM3, TMEM98, ZNF280C, GET4, ENC1, METTL2A, ADCK5,
CORT, PABIR1, DMBT1, TXNDC5, ZFP36L1, ISYNA1, HSD17B12, OR6C3, SERPINB6, PANX2, NUTM1, CIDEB, BCL10, TMOD3, DDI2, POLQ, LCE2D, ACP2, DAGLB, THRSP, IFNL3, ACTR5, LRRC59, STK11, HLA-DOA,
ECI2, MAPK14, GSTA2, TFEC, GBP2, CDH2, RASSF2, TET3, PRG4, AUP1, BNIP3, HEATR3, TNFRSF12A, SYCP2L, B4GALT2, HPSE2, DOLPP1, SH3TC1, PURB, SCRIB, TYROBP, VASP, TGFB2, CREB5, OR5H6,
FBXO42, CABP2, ZNF143, UNG, CSNK2A1, PCDHB15, BBIP1, CD160, ARL6IP5, CD3D, CHUK

Link: https://depmap.org/portal/cell_line/ACH-000792
